Organism: Homo sapiens
Source: Harmonizome dataset GeneRIF Biological Term Annotations
Set type: biological term
Association: gene-biological term associations from literature-supported statements describing functions of genes
Measurement: association by literature curation

Genes (1040):
AADAT ABAT ABCA1 ABCB1 ABCB11 ABCD1 ACD ACE ACE2 ACHE ACP1 ACP5 ADA ADAM10 ADAM17 ADAMTS13 ADAMTS18 ADAMTSL3 ADARB1 ADARB2 ADCY10 ADCY9 ADCYAP1 ADCYAP1R1 ADGRL4
ADH1B ADH1C ADIPOQ ADM ADNP ADORA2A ADRA1A ADRA1D ADRA2C ADRB1 ADRB2 ADRB3 AFM AFP AGA AGER AGMAT AGT AHI1 AHSG AIF1 AK1 AKR1B1 AKT1 AKT3
ALAS2 ALDH1A1 ALDH2 ALDH5A1 ALG11 ALG12 ALG8 ALMS1 ALOX15 ALPL AMD1 ANGPT1 ANGPT2 ANGPTL4 ANK3 ANKH ANKK1 ANXA5 AOC3 AP3M2 APC APEX1 APLN APOA5 APOBEC3A
APOBEC3C APOD APOE APOH APOM APP AQP1 AQP2 AQP4 AR ARG2 ARMS2 ARX ASIC1 ASMT ASTN2 ASXL1 ATF5 ATL1 ATP13A2 ATP1A2 ATP1A3 ATP2A2 ATP7A ATR
ATRIP ATXN3 AUTS2 AVP AVPR1A AVPR1B AXL AZF1 AZGP1 B2M BAK1 BAX BCAP31 BCL11A BCL2 BCL2L1 BDKRB1 BDKRB2 BDNF BEST1 BGN BIN1 BMAL1 BMP4 BRAF
BSCL2 C3 C5AR1 C9orf72 CACNA1A CACNA1C CACNA1F CACNA1H CACNA1S CACNA2D2 CACNB2 CADPS2 CALB2 CALCA CAMK4 CAPN10 CARTPT CASP1 CASP12 CASR CAT CBX2 CCL11 CCL2 CCL21
CCL5 CCN2 CCNA1 CCNB1 CCNB2 CCR2 CCR7 CD14 CD160 CD177 CD1D CD200 CD27 CD274 CD300A CD38 CD40 CD40LG CD44 CD52 CD81 CD86 CDK6 CDKAL1 CDKL5
CDKN1B CDKN2A CDKN2B CEP290 CERS3 CETP CFTR CHAT CHDS3 CHGA CHRM2 CHRNA3 CHRNA5 CHRNA7 CHRNB4 CHST3 CLIC3 CLOCK CLU CMIP CNDP1 CNGA3 CNR1 CNR2 CNTF
CNTFR CNTNAP2 COG6 COL17A1 COL18A1 COL1A1 COL2A1 COL4A1 COL6A1 COL6A2 COL6A3 COL8A2 COMMD1 COMT COQ4 CPB2 CPOX CPT2 CREB1 CRH CRHR1 CRLF1 CRP CSF3R CSMD3
CSNK1D CSNK1E CST3 CTLA4 CTNNB1 CTSS CX3CL1 CX3CR1 CXCL10 CXCL13 CXCL8 CXCR3 CYFIP1 CYP11B2 CYP1A1 CYP21A2 CYP2B6 CYP2C19 CYP2D6 DAO DAOA DAOA-AS1 DBH DBN1 DCANP1
DCTN1 DDAH2 DDC DEAF1 DEFB1 DEL22Q11.2 DGAT1 DGUOK DIPK2A DIPK2B DISC1 DIXDC1 DKK1 DLK1 DLL4 DNA2 DNM1L DNMT3A DOCK2 DOCK8 DPAGT1 DPM2 DRD1 DRD2 DRD3
DRD4 DSPP DTNBP1 DUSP22 DYNC1H1 DYSF EDN1 EGF EGFR EGR1 EIF2B1 EIF2B4 ELMO1 ELP3 ELP4 EMD ENG ENPEP EP300 EPOR EPX ERG ESR1 ESRRA EXPH5
EZH2 F10 F12 F2 F2RL1 F5 F7 FA2H FAAH FABP3 FADS1 FAIM2 FAM124B FAM20A FAS FASLG FBN1 FCGR2A FCGR3A FCGR3B FCRLA FEV FGA FGB FGD1
FGF10 FGF2 FGF21 FGF23 FGFR1 FGFR3 FGFR4 FHIT FIP1L1 FKBP5 FLG FLNB FLT1 FMR1 FN1 FOXN1 FOXP2 FOXP3 FRS2 FSCN1 FSHR FTH1 FTO FUS G6PD
GABBR1 GABBR2 GABRA2 GABRA3 GABRA6 GABRB2 GABRB3 GABRG1 GABRG2 GAD1 GAD2 GADD45A GATA1 GATA2 GATA4 GBA1 GCG GCK GCKR GDAP1 GDF6 GDNF GFM1 GH1 GHR
GHRL GHSR GJB2 GJB6 GLI3 GLO1 GLP2R GLRA1 GLT8D1 GLUD1 GNAI2 GNAL GNAS GNB3 GNLY GNRH1 GP1BA GP6 GPBAR1 GPC3 GPHN GPM6A GPR119 GPR50 GPR85
GPT GPX1 GRIN1 GRIN2A GRIN2B GRM1 GRM7 GRN GRPR GSK3A GSK3B GSTP1 GTF2IRD1 H19 HABP2 HAMP HBA1 HBA2 HBB HCN1 HCN4 HCRT HCRTR1 HDAC4 HDAC6
HFE HGF HIF1A HIVEP3 HK1 HLA-A HLA-B HLA-DQB1 HLA-DRB1 HLA-G HMGB1 HMOX1 HNF1A HNMT HOXA1 HOXB1 HOXB7 HP HPN HR HRH3 HRH4 HSD11B1 HSD11B2 HSD17B3
HSF1 HSPA1A HSPA1B HSPA9 HSPB1 HSPB8 HSPD1 HTR1A HTR1B HTR2A HTR2B HTR2C HTR3A HTR3B HTR3C HTR5A HTR7 HTRA1 HTRA2 HTRA3 ICAM1 ICOS ICOSLG IDH1 IDO1
IFIH1 IFNG IFNL3 IGF1 IGF2 IGF2BP3 IGFALS IGFBP3 IGFBP5 IGHV4-59 IKBKG IL10 IL11 IL13 IL13RA1 IL15 IL17A IL18 IL19 IL1A IL1B IL1R2 IL1RN IL22 IL23A
IL26 IL2RA IL33 IL36A IL3RA IL4 IL6 IL6R INHA INHBA INS IRF4 IRS1 ITGAE ITIH3 ITIH4 ITPR1 JAK2 JUN JUNB KAT6B KCNC3 KCND3 KCNE2 KCNIP4
KCNJ5 KCNK3 KCNK5 KCNK9 KCNMA1 KCNQ1 KIF5B KISS1 KIT KITLG KL KRAS KRT17 KRT18 KRT74 LAMB2 LAMC1 LCE3B LCE3C LCMT2 LCN2 LEP LEPR LETM1 LGALS1
LGALS3 LGI1 LHCGR LIN7B LINC00299 LITAF LMNA LMNB1 LMX1B LPIN2 LPL LRP2 LRRK2 LSAMP LZTS3 MAGEL2 MAMLD1 MANEA MAOA MAOB MAP2K1 MAP3K8 MAPK14 MAPK3 MAPK8IP2
MAPT MARK1 MBD5 MBL2 MC2R MCPH1 MECP2 MEN1 MET MFN2 MIAT MIR107 MIR137 MIR146A MIR155 MIR223 MIR26B MIR27A MIR326 MITF MMP1 MMP12 MMP13 MMP2 MMP3
MMP9 MOG MPL MPO MPST MPZL3 MS4A1 MSH2 MSH6 MSN MST1 MST1R MT-TK MTHFR MTNR1A MTNR1B MTOR MUC4 MVK MYB MYD88 MYH10 MYH8 MYH9 NAGLU
NAMPT NBN NCAM1 NCOA2 NCOR1 NDP NDUFA1 NDUFV1 NEFH NEFL NEK2 NEWENTRY NF1 NFE2L2 NFKB1 NFKB2 NFKBIA NFRKB NGF NID1 NLGN3 NLGN4X NLRP1 NLRP3 NMU
NOD2 NOS1AP NOS3 NOTCH1 NOTCH3 NOTCH4 NOX4 NPHP1 NPM1 NPPB NPSR1 NPTX2 NPY NPY1R NQO1 NR0B1 NR1D1 NR1H2 NR1H3 NR1I2 NR2E1 NR3C1 NR3C2 NR4A2 NR5A1
NRAS NRCAM NRDC NRG1 NRG4 NRXN1 NRXN2 NSUN2 NTF3 NTF4 NTRK1 NTRK2 NTRK3 NUDT1 OAZ1 OAZ2 OCRL ODAD1 OLFM3 OLIG1 OLIG2 OLR1 OPA1 OPRM1 OPTN
ORC4 OXT OXTR P2RX7 P2RY12 PABPN1 PARK7 PAWR PCDH11Y PCDH19 PCLO PCSK9 PDCD1 PDCD5 PDE6C PDE6H PDGFRA PDGFRB PDXP PDYN PECAM1 PENK PER2 PER3 PEX1
PEX10 PEX11B PEX14 PFKFB3 PGD PGF PGM3 PGR PHOX2B PIK3CA PIK3CD PIN1 PIP4K2A PIWIL2 PKM PLA2G2A PLAT PLAU PLAUR PLG PLK4 PLP1 PLTP PMM2 PMP22
POLG POMT1 PON1 POR POU1F1 PPARD PPARG PPARGC1A PPARGC1B PPP1R1B PPT1 PQBP1 PRAME PRKAA1 PRKAB1 PRKG2 PRKN PRL PRM1 PRM2 PRNP PRODH PROK2 PROKR2 PROZ
PRPF40A PRPS1 PRRT2 PRX PSIP1 PSMD1 PSMD4 PSMD8 PSTPIP1 PTEN PTGS2 PTH PTPA PTPN11 PTPN22 PTTG1 PYY QARS QKI RAB2A RAB39B RABEP2 RAC2 RAF1 RARRES2
RB1 RBP4 RCAN1 REEP1 REEP2 REG4 RELN REST RETN RGS1 RHOA RHOH RIN2 RNASET2 ROCK2 RORA RORC RPIA RPL10 RPLP0 RPP25 RPS3 RTN1 RUNX1 RUNX1T1
RYR1 RYR2 S100A10 S100A12 S100A9 S100B SALL1 SAR1B SAT1 SCARB2 SCN1A SCN5A SCT SELE SELENOP SELPLG SEMA3A SEPTIN4 SERPINA1 SERPINA12 SERPINA4 SERPINE1 SERPINF1 SESN2 SEZ6L2
SFRP5 SFTPB SFTPC SGCE SGK1 SH2D1A SHANK3 SHC1 SHH SHOC2 SHOX SIRT1 SIRT2 SIRT6 SLC11A2 SLC12A1 SLC12A8 SLC12A9 SLC16A2 SLC17A5 SLC18A2 SLC19A3 SLC1A2 SLC25A12 SLC25A20
SLC26A2 SLC26A3 SLC27A6 SLC2A1 SLC30A8 SLC38A1 SLC4A1 SLC6A2 SLC6A3 SLC6A4 SLITRK1 SMOX SMS SNAP25 SNCA SNCAIP SOCS1 SOCS7 SOD2 SORT1 SOST SOX2 SOX9 SP1 SP4
SP8 SPAST SPHK1 SPINT1 SPOCK3 SPP1 SPTBN1 SRC SRD5A2 SRD5A3 SRPX2 SRY STAR STAT3 STIM1 STS STT3A STT3B SUGCT SUMO1 SYK SYN1 SYN2 SYNE1 SYNJ2
TAAR6 TAC1 TAC3 TACR1 TACR3 TAL1 TARDBP TAS2R13 TBC1D25 TBP TBX1 TCF4 TEK TERT TET2 TFE3 TG TGFB1 TGFB2 TGFBI TGFBR1 TGFBR2 TGIF1 TGM2 TGOLN2
TH THBD THBS1 THRA THRB TIMELESS TIMP4 TLR2 TLR4 TLR7 TLR8 TLR9 TMEM132D TMEM165 TMEM67 TMEM70 TNF TNFRSF11B TNFRSF13B TNFRSF13C TNFRSF17 TNFRSF1A TNFRSF1B TNFRSF8 TNFSF11
TNFSF13 TNFSF13B TOR1A TP53 TP53COR1 TP63 TP73 TPH1 TPH2 TPM2 TPO TPP1 TPPP TPSAB1 TRAF1 TREX1 TRPM1 TRPM7 TRPV1 TRPV4 TSC1 TSC2 TSLP TSN TSNAX
TSPEAR TSPY1 TTF1 TTPA TTR TUBB1 TUBB3 TXN TYK2 TYROBP UBE3A UCHL1 UCP1 UCP2 UGT2B17 USF1 USH1C VAPB VCAM1 VDR VEGFA VHL VIL1 VIP VIPR1
VLDLR VPS13A VPS35 VWF WDR45 WFS1 WNK3 XG XIAP YKT6 YWHAZ ZAP70 ZBTB7A ZC3H14 ZNF804A

Gene list: disorders
